Disease: hereditary spastic paraplegia 82
Species: Drosophila melanogaster
Database: Alliance of Genome Resources disease annotations
Description: A hereditary spastic paraplegia characterized by onset in infancy of global developmental delay, significant motor impairment, and progressive spasticity mainly affecting the lower limbs that has material basis in homozygous or compound heterozygous mutation in the PCYT2 gene on chromosome 17q25.3.
Identifier: DOID:0112343
Synonyms: spastic paraplegia 82 autosomal recessive; SPG82
Parent terms: is a autosomal recessive disease; is a hereditary spastic paraplegia
Evidence codes: IEA electronic annotation

Associated genes (1):
- Pect (Phosphoethanolamine cytidylyltransferase): implicated via orthology, IEA based on PCYT2 (Hsa)
